# MP_RENAL_GLOMERULUS_CYST

Organism: Mus musculus
Source: MSigDB 2026.2.Mm, Mammalian Phenotype Ontology

presence of one or more abnormal membranous sacs in any portion of the renal glomerulus

Members (21):
Anks6, Arhgap35, Bbs4, Cep290, Cep55, Col4a1, Crim1, Invs, Kirrel1, Lgmn, Ltbp1, Nek8, Pcnt, Pkhd1, Plxnd1, Ptgs2, Sdccag8, Slit3, Umod, Wdpcp, Wnt9b

Exact source: MP:0011682
